Organism: Homo sapiens
Source: GenCC gene-disease validity submissions

Genes (30):
- ANKLE2 (ankyrin repeat and LEM domain containing 2): supportive (autosomal recessive, Orphanet) PMID:25259927
- ASPM (assembly factor for spindle microtubules): definitive (autosomal recessive, ClinGen) PMID:12355089 PMID:15355437; supportive (autosomal recessive, Orphanet)
- CDK5RAP2 (CDK5 regulatory subunit associated protein 2): definitive (autosomal recessive, ClinGen) PMID:15793586 PMID:17764569; supportive (autosomal recessive, Orphanet)
- CDK6 (cyclin dependent kinase 6): supportive (autosomal recessive, Orphanet) PMID:23918663
- CENPE (centromere protein E): limited (autosomal recessive, ClinGen) PMID:10893249 PMID:12361599; limited (autosomal recessive, LiferaOmics) PMID:24748105; supportive (autosomal recessive, Orphanet) PMID:24748105
- CEP135 (centrosomal protein 135): supportive (autosomal recessive, Orphanet)
- CEP152 (centrosomal protein 152): supportive (autosomal recessive, Orphanet)
- CIT (citron rho-interacting serine/threonine kinase): supportive (autosomal recessive, Orphanet) PMID:27453578
- COPB2 (coat protein complex I subunit beta 2): supportive (autosomal recessive, Orphanet) PMID:29036432
- CPAP (centrosome assembly and centriole elongation protein): supportive (autosomal recessive, Orphanet)
- KIF14 (kinesin family member 14): definitive (autosomal recessive, Illumina) PMID:24128419 PMID:28892560; supportive (autosomal recessive, Orphanet) PMID:28892560
- KNL1 (kinetochore scaffold 1): supportive (autosomal recessive, Orphanet)
- MCM7 (minichromosome maintenance complex component 7): supportive (autosomal recessive, Orphanet) PMID:34059554
- MCPH1 (microcephalin 1): supportive (autosomal recessive, Orphanet)
- METTL5 (methyltransferase 5, N6-adenosine): supportive (autosomal recessive, Orphanet) PMID:31564433
- MFSD2A (MFSD2 lysolipid transporter A, lysophospholipid): supportive (autosomal recessive, Orphanet) PMID:26005865 PMID:26005868
- NCAPD3 (non-SMC condensin II complex subunit D3): supportive (autosomal recessive, Orphanet) PMID:27737959
- NUP37 (nucleoporin 37): supportive (autosomal recessive, Orphanet) PMID:30179222
- PDCD6IP (programmed cell death 6 interacting protein): supportive (autosomal recessive, Orphanet) PMID:32286682
- PHC1 (polyhomeotic homolog 1): supportive (autosomal recessive, Orphanet)
- PYCR2 (pyrroline-5-carboxylate reductase 2): supportive (autosomal recessive, Orphanet) PMID:27860360
- SARS1 (seryl-tRNA synthetase 1): supportive (autosomal recessive, Orphanet) PMID:35790048
- SASS6 (SAS-6 centriolar assembly protein): supportive (autosomal recessive, Orphanet) PMID:24951542
- STIL (STIL centriolar assembly protein): definitive (autosomal recessive, ClinGen) PMID:10385121 PMID:19215732; supportive (autosomal recessive, Orphanet)
- TAF13 (TATA-box binding protein associated factor 13): supportive (autosomal recessive, Orphanet) PMID:28257693
- TEDC1 (tubulin epsilon and delta complex 1): limited (autosomal recessive, Ambry Genetics)
- TRAPPC10 (trafficking protein particle complex subunit 10): supportive (autosomal recessive, Orphanet) PMID:35298461
- TRAPPC14 (trafficking protein particle complex subunit 14): supportive (autosomal recessive, Orphanet) PMID:30715179
- WARS1 (tryptophanyl-tRNA synthetase 1): supportive (autosomal recessive, Orphanet) PMID:35790048
- WDR62 (WD repeat domain 62): supportive (autosomal recessive, Orphanet)

Disease: autosomal recessive primary microcephaly
Identifier: MONDO:0016660
